ventral wall of dorsal aorta
Danio rerio, FishEnrichr library Anatomy GeneRIF

Set type: genes linked to the term through PubMed papers that mention both

Genes (16):
spi1b, foxo3b, haus3, metap2b, mmp9, sae1, gja1b, irf8, gata1a, hey2, znf574, LOC101885606, myb, eaf1, mmp2, tal1
